# symbiont-mediated perturbation of host T-cell mediated immune response

Organism: Candida albicans SC5314
Source: Gene Ontology annotations
Aspect: biological process
Evidence codes: IDA direct assay; IMP mutant phenotype

A process in which a symbiont alters or subverts the T-cell mediated immune response of the host organism. The host is defined as the larger of the organisms involved in a symbiotic interaction.

Genes annotated directly (2):
- SAP9 (aspartyl protease): acts upstream of or within, IMP PMID:19805528
- PRA1 (Pra1p): acts upstream of or within, IMP PMID:17277107; IDA PMID:17277107

Identifier: GO:0052156
Synonyms: modulation by symbiont of host T-cell mediated immune response; perturbation of host T-cell mediated immune response; symbiont-mediated modulation of host cell-mediated immune response; symbiont-mediated perturbation of host cell-mediated immune response
Parent terms: is a symbiont-mediated perturbation of host immune response
Child terms with annotated genes: symbiont-mediated suppression of host T-cell mediated immune response (1)
